Organism: Homo sapiens
Source: DisGeNET, curated associations
Class: Disease or Syndrome

Associated genes (54):
- GJB3 (gap junction protein beta 3): score 0.54; CTD, GENOMICS_ENGLAND; 2 papers
- PMP22 (peripheral myelin protein 22): score 0.50; CTD; 2 papers
- CTLA4 (cytotoxic T-lymphocyte associated protein 4): score 0.41; CTD; 1 papers
- MYOT (myotilin): score 0.41; CTD; 1 papers
- LYST (lysosomal trafficking regulator): score 0.40; GENOMICS_ENGLAND; 3 papers
- ERCC1 (ERCC excision repair 1, endonuclease non-catalytic subunit): score 0.40; CTD; 1 papers
- ERCC3 (ERCC excision repair 3, TFIIH core complex helicase subunit): score 0.40; CTD; 1 papers
- ERCC4 (ERCC excision repair 4, endonuclease catalytic subunit): score 0.40; CTD; 1 papers
- NGF (nerve growth factor): score 0.34; CTD; 1 papers
- ABCB1 (ATP binding cassette subfamily B member 1): score 0.34; CTD; 1 papers
- SLC12A6 (solute carrier family 12 member 6): score 0.34; CTD; 1 papers
- IL6 (interleukin 6): score 0.33; CTD; 1 papers
- CYP2C8 (cytochrome P450 family 2 subfamily C member 8): score 0.32; CTD; 1 papers
- GFAP (glial fibrillary acidic protein): score 0.32; CTD; 1 papers
- IGF1 (insulin like growth factor 1): score 0.32; CTD; 2 papers
- CSF3 (colony stimulating factor 3): score 0.31; CTD; 1 papers
- DYNC1I1 (dynein cytoplasmic 1 intermediate chain 1): score 0.31; CTD; 1 papers
- GSTP1 (glutathione S-transferase pi 1): score 0.31; CTD; 1 papers
- MYO5A (myosin VA): score 0.31; CTD; 1 papers
- PSMB1 (proteasome 20S subunit beta 1): score 0.31; CTD; 1 papers
- TCF4 (transcription factor 4): score 0.31; CTD; 1 papers
- RHOBTB2 (Rho related BTB domain containing 2): score 0.31; CTD; 1 papers
- SOX8 (SRY-box transcription factor 8): score 0.31; CTD; 1 papers
- CPT1C (carnitine palmitoyltransferase 1C): score 0.31; CTD; 1 papers
- GJE1 (gap junction protein epsilon 1): score 0.31; CTD; 1 papers
- ABCA1 (ATP binding cassette subfamily A member 1): score 0.30; CTD; 1 papers
- ALOX12 (arachidonate 12-lipoxygenase, 12S type): score 0.30; CTD; 1 papers
- ATF3 (activating transcription factor 3): score 0.30; CTD; 1 papers
- CACNA1B (calcium voltage-gated channel subunit alpha1 B): score 0.30; CTD; 1 papers
- CASP9 (caspase 9): score 0.30; CTD; 1 papers
- CDKN2A (cyclin dependent kinase inhibitor 2A): score 0.30; CTD; 1 papers
- DAPK1 (death associated protein kinase 1): score 0.30; CTD; 1 papers
- DPYD (dihydropyrimidine dehydrogenase): score 0.30; CTD; 1 papers
- GLI1 (GLI family zinc finger 1): score 0.30; CTD; 1 papers
- ICAM1 (intercellular adhesion molecule 1): score 0.30; CTD; 1 papers
- IGF1R (insulin like growth factor 1 receptor): score 0.30; CTD; 1 papers
- JUN (Jun proto-oncogene, AP-1 transcription factor subunit): score 0.30; CTD; 1 papers
- MBL2 (mannose binding lectin 2): score 0.30; CTD; 1 papers
- MKI67 (marker of proliferation Ki-67): score 0.30; CTD; 1 papers
- MMP3 (matrix metallopeptidase 3): score 0.30; CTD; 1 papers
- ABCC1 (ATP binding cassette subfamily C member 1 (ABCC1 blood group)): score 0.30; CTD; 1 papers
- NEFH (neurofilament heavy chain): score 0.30; CTD; 1 papers
- NPY (neuropeptide Y): score 0.30; CTD; 1 papers
- SERPINB2 (serpin family B member 2): score 0.30; CTD; 1 papers
- PPARD (peroxisome proliferator activated receptor delta): score 0.30; CTD; 2 papers
- PRKCE (protein kinase C epsilon): score 0.30; CTD; 1 papers
- SOD2 (superoxide dismutase 2): score 0.30; CTD; 1 papers
- AURKA (aurora kinase A): score 0.30; CTD; 1 papers
- UCHL1 (ubiquitin C-terminal hydrolase L1): score 0.30; CTD; 1 papers
- XK (X-linked Kx blood group antigen, Kell and VPS13A binding protein): score 0.30; CTD; 1 papers
- GAN (gigaxonin): score 0.30; CTD; 1 papers
- TNFRSF10A (TNF receptor superfamily member 10a): score 0.30; CTD; 1 papers
- CACNA1H (calcium voltage-gated channel subunit alpha1 H): score 0.30; CTD; 1 papers
- PNPLA6 (patatin like domain 6, lysophospholipase): score 0.30; CTD; 1 papers

Disease: Peripheral Nervous System Diseases
UMLS: C4721453
